GO term: primary adaptive immune response involving T cells and B cells
Species: Homo sapiens
Database: Gene Ontology annotations
Description: An adaptive immune response mediated by naive T or B cells against an antigen not previously encountered by immune system.
Identifier: GO:0090721
Parent terms: is a adaptive immune response based on somatic recombination of immune receptors built from immunoglobulin superfamily domains; is a primary adaptive immune response
Aspect: biological process
Evidence codes: IMP mutant phenotype

Genes annotated directly (1):
- BACH2 (BACH transcriptional regulator 2): involved in, IMP PMID:28530713
